Organism: Danio rerio
Source: Gene Ontology annotations
Aspect: biological process
Evidence codes: IMP mutant phenotype

Genes annotated directly (1):
- rbm24b (RNA binding motif protein 24b): acts upstream of or within, IMP PMID:22011202

Further genes annotated to more specific terms (4):
- klf2a (KLF transcription factor 2a)
- mstnb (myostatin b)
- mybpc3 (myosin binding protein C3)
- rbfox2 (RNA binding fox-1 homolog 2)

GO term: ventricular cardiac muscle tissue development
The process whose specific outcome is the progression of ventricular cardiac muscle over time, from its formation to the mature structure.
Identifier: GO:0003229
Synonyms: ventricular myocardium development
Parent terms: is a cardiac muscle tissue development
Child terms with annotated genes: ventricular cardiac muscle tissue morphogenesis (4)
